TG(22:1(13Z)/20:2n6/22:6(4Z,7Z,10Z,13Z,16Z,19Z))
Homo sapiens, Harmonizome dataset HMDB Metabolites of Enzymes

Link: http://www.hmdb.ca/metabolites/HMDB51712
Set type: metabolite
Association: protein-metabolite associations by manual literature curation
Measurement: association by literature curation

Genes (34):
- APOA1 (apolipoprotein A1)
- APOA4 (apolipoprotein A4)
- APOA5 (apolipoprotein A5)
- APOB (apolipoprotein B)
- APOC3 (apolipoprotein C3)
- APOE (apolipoprotein E)
- CD36 (CD36 molecule (CD36 blood group))
- CEL (carboxyl ester lipase)
- CES1 (carboxylesterase 1)
- CETP (cholesteryl ester transfer protein)
- CPT1A (carnitine palmitoyltransferase 1A)
- CPT1B (carnitine palmitoyltransferase 1B)
- CPT2 (carnitine palmitoyltransferase 2)
- DGAT1 (diacylglycerol O-acyltransferase 1)
- DGAT2 (diacylglycerol O-acyltransferase 2)
- LIPA (lipase A, lysosomal acid type)
- LIPC (lipase C, hepatic type)
- LIPE (lipase E, hormone sensitive type)
- LIPF (lipase F, gastric type)
- LIPG (lipase G, endothelial type)
- LPL (lipoprotein lipase)
- MGLL (monoglyceride lipase)
- MOGAT1 (monoacylglycerol O-acyltransferase 1)
- MOGAT2 (monoacylglycerol O-acyltransferase 2)
- MOGAT3 (monoacylglycerol O-acyltransferase 3)
- MTTP (microsomal triglyceride transfer protein)
- P4HB (prolyl 4-hydroxylase subunit beta)
- PLB1 (phospholipase B1)
- PNLIP (pancreatic lipase)
- PNLIPRP1 (pancreatic lipase related protein 1)
- PNLIPRP2 (pancreatic lipase related protein 2 (gene/pseudogene))
- PNPLA3 (patatin like domain 3, 1-acylglycerol-3-phosphate O-acyltransferase)
- PNPLA4 (patatin like domain 4, phospholipase and triacylglycerol lipase)
- SLC27A1 (solute carrier family 27 member 1)
